# Hemarthrosis

Organism: Homo sapiens
Source: DisGeNET, all sources
Class: Pathologic Function

Score 0.1 to 0.3 (13):
F2, F7, F8, F9, F10, F11, F13A1, F13B, GGCX, PLAU, SERPINF2, VWF, WAS

UMLS: C0018924
